# Renal pseudohypoaldosteronism type 1 ORPHA:171871

Organism: Homo sapiens
Source: Enrichr library Orphanet Augmented 2021
Set type: genes associated with a disease
Resource: http://www.orphadata.org/

Genes (101):
- ABCA5 (ATP binding cassette subfamily A member 5)
- ABCB1 (ATP binding cassette subfamily B member 1)
- ABCD2 (ATP binding cassette subfamily D member 2)
- ABLIM1 (actin binding LIM protein 1)
- ACACB (acetyl-CoA carboxylase beta)
- ACVR1C (activin A receptor type 1C)
- ADGRF5 (adhesion G protein-coupled receptor F5)
- AHCYL2 (adenosylhomocysteinase like 2)
- AKTIP (AKT interacting protein)
- AMIGO1 (adhesion molecule with Ig like domain 1)
- AMY2B (amylase alpha 2B)
- ANK3 (ankyrin 3)
- ATG2B (autophagy related 2B)
- ATOSA (atos homolog A)
- ATP8A1 (ATPase phospholipid transporting 8A1)
- BLTP1 (bridge-like lipid transfer protein family member 1)
- CBX7 (chromobox 7)
- CCDC186 (coiled-coil domain containing 186)
- CCSER2 (coiled-coil serine rich protein 2)
- CLIC5 (CLIC family member 5)
- CPEB3 (cytoplasmic polyadenylation element binding protein 3)
- CREBRF (CREB3 regulatory factor)
- CRY2 (cryptochrome circadian regulator 2)
- CTSO (cathepsin O)
- CYP4V2 (cytochrome P450 family 4 subfamily V member 2)
- DENND11 (DENN domain containing 11)
- DNAH6 (dynein axonemal heavy chain 6)
- DOCK9 (dedicator of cytokinesis 9)
- DOP1A (DOP1 leucine zipper like protein A)
- EIF4E3 (eukaryotic translation initiation factor 4E family member 3)
- ENPP4 (ectonucleotide pyrophosphatase/phosphodiesterase 4)
- ENPP5 (ectonucleotide pyrophosphatase/phosphodiesterase family member 5)
- FAM107A (family with sequence similarity 107 member A)
- FAM13A (family with sequence similarity 13 member A)
- FBXL17 (F-box and leucine rich repeat protein 17)
- FBXO3 (F-box protein 3)
- FBXO32 (F-box protein 32)
- FCGBP (Fc gamma binding protein)
- GPR155 (G protein-coupled receptor 155)
- GPRASP1 (G protein-coupled receptor associated sorting protein 1)
- GPRIN3 (GPRIN family member 3)
- HIVEP2 (HIVEP zinc finger 2)
- HLF (HLF transcription factor, PAR bZIP family member)
- IGIP (IgA inducing protein)
- KAT2B (lysine acetyltransferase 2B)
- KIF13B (kinesin family member 13B)
- KLF9 (KLF transcription factor 9)
- KLHL24 (kelch like family member 24)
- LRIG1 (leucine rich repeats and immunoglobulin like domains 1)
- MAF (MAF bZIP transcription factor)
- MAN1C1 (mannosidase alpha class 1C member 1)
- MGAT4A (alpha-1,3-mannosyl-glycoprotein 4-beta-N-acetylglucosaminyltransferase A)
- MTUS1 (microtubule associated scaffold protein 1)
- MUC20 (mucin 20, cell surface associated)
- MYRIP (myosin VIIA and Rab interacting protein)
- NCOA1 (nuclear receptor coactivator 1)
- NDRG2 (NDRG family member 2)
- NFIA (nuclear factor I A)
- NR1D2 (nuclear receptor subfamily 1 group D member 2)
- NR3C2 (nuclear receptor subfamily 3 group C member 2)
- PATJ (PATJ crumbs cell polarity complex component)
- PDK4 (pyruvate dehydrogenase kinase 4)
- PIK3IP1 (phosphoinositide-3-kinase interacting protein 1)
- PIK3R1 (phosphoinositide-3-kinase regulatory subunit 1)
- PLCL1 (phospholipase C like 1 (inactive))
- PLEKHA1 (pleckstrin homology domain containing A1)
- PPARA (peroxisome proliferator activated receptor alpha)
- PPP1R12B (protein phosphatase 1 regulatory subunit 12B)
- PPP1R13B (protein phosphatase 1 regulatory subunit 13B)
- PTPN4 (protein tyrosine phosphatase non-receptor type 4)
- RAI2 (retinoic acid induced 2)
- RALGAPA1 (Ral GTPase activating protein catalytic subunit alpha 1)
- RALGAPA2 (Ral GTPase activating protein catalytic subunit alpha 2)
- RASGRF2 (Ras protein specific guanine nucleotide releasing factor 2)
- RBL2 (RB transcriptional corepressor like 2)
- RCAN2 (regulator of calcineurin 2)
- RETREG1 (reticulophagy regulator 1)
- RNF103 (ring finger protein 103)
- RORA (RAR related orphan receptor A)
- RORC (RAR related orphan receptor C)
- SAMD12 (sterile alpha motif domain containing 12)
- SATB1 (SATB homeobox 1)
- SLC4A4 (solute carrier family 4 member 4)
- SLC60A1 (solute carrier family 60 member 1)
- SMARCA2 (SWI/SNF related BAF chromatin remodeling complex subunit ATPase 2)
- SNED1 (sushi, nidogen and EGF like domains 1)
- SNRK (SNF related kinase)
- SPON1 (spondin 1)
- SYNE1 (spectrin repeat containing nuclear envelope protein 1)
- SYNE2 (spectrin repeat containing nuclear envelope protein 2)
- TCEA3 (transcription elongation factor A3)
- TCP11L2 (t-complex 11 like 2)
- UTRN (utrophin)
- VIPR1 (vasoactive intestinal peptide receptor 1)
- VPS13C (vacuolar protein sorting 13 homolog C)
- VPS13D (vacuolar protein sorting 13 homolog D)
- WDR7 (WD repeat domain 7)
- YPEL2 (yippee like 2)
- ZBTB20 (zinc finger and BTB domain containing 20)
- ZNF204P (zinc finger protein 204, pseudogene)
- ZNF540 (zinc finger protein 540)
